Organism: Candida dubliniensis CD36
Source: Gene Ontology annotations
Aspect: biological process
Evidence codes: IEA electronic annotation

Genes annotated directly: acts upstream of or within, IEA (7):
- RPC53
- RPC31
- CD36_26430
- RPC19
- CD36_42900
- CD36_63850
- RPC40

Further genes annotated to more specific terms (7):
CD36_41800, CD36_30900, TFC4, PZF1, BRF1, CD36_10240, CD36_44210

GO term: transcription by RNA polymerase III
The synthesis of RNA from a DNA template by RNA polymerase III, originating at an RNAP III promoter.
Identifier: GO:0006383
Synonyms: transcription from Pol III promoter; transcription from RNA polymerase III promoter
Parent terms: is a DNA-templated transcription
Child terms with annotated genes: transcription initiation at RNA polymerase III promoter (6); termination of RNA polymerase III transcription (1)
